Organism: Homo sapiens
Source: Probes & Drugs

Targets (6):
- HCRTR1 (hypocretin receptor 1): cellular pActivity 5.76
- ADRB2 (adrenoceptor beta 2): cellular pActivity 9.06
- DNM1 (dynamin 1): biochemical pActivity 4.46
- DRD2 (dopamine receptor D2): cellular pActivity 7.58
- HCRTR2 (hypocretin receptor 2): cellular pActivity 5.95
- ADRB1 (adrenoceptor beta 1): cellular pActivity 8.47

Compound: (R)-Carvedilol
